ABOMASUM
Homo sapiens, Enrichr library TISSUES Curated 2025

Set type: genes or proteins expressed in a tissue or cell type
Resource: https://tissues.jensenlab.org/Search

Genes (50):
GTF3C6, TMEM39A, GPHRA, PARD3B, MDM4, B3GNT3, NCBP3, AKAP9, THAP1, CNTLN, SLC9A8, ARID1A, CIAO1, CTNNAL1, TMEM106B, SEC11A, HOXB7, TCEAL6, ERLN, CTSE, NLRP2, CRISP3, DENND3, SNX7, USP38,
TP53I3, VPS45, CHGA, CD320, LRRCC1, CALCOCO2, TPM2, DDX19A, ZNF385B, FA2H, FOXA3, LGALS9, PGM2, OLFML3, TMEM35A, YIPF4, SUMF1, NXPE2, CAPZA1, GOT2, NHLRC2, UBLCP1, COPA, GAST, CDC23
